UMP biosynthetic process
Arabidopsis thaliana, Gene Ontology annotations

The chemical reactions and pathways resulting in the formation of UMP, uridine monophosphate.

Identifier: GO:0006222
Synonyms: UMP anabolism; UMP biosynthesis; UMP formation; UMP synthesis
Parent terms: is a pyrimidine ribonucleoside monophosphate biosynthetic process; is a pyrimidine ribonucleotide biosynthetic process; is a UMP metabolic process
Child terms with annotated genes: 'de novo' UMP biosynthetic process (5); UMP salvage (6)
Aspect: biological process
Evidence codes: IBA biological aspect of ancestor

Genes annotated directly (1):
- AT3G54470 (uridine 5'-monophosphate synthase / UMP synthase (PYRE-F) (UMPS)): involved in, IBA

Further genes annotated to more specific terms (10):
CARA, PYR4, PYRB, PYRD, UK/UPRT1, UKL2, UKL3, UKL4, UKL5, UPP
